# GO0031262 ndc80 complex

Organism: Homo sapiens
Source: miEAA, miRWalk GO mature

microRNAs (7):
- hsa-miR-26b-5p
- hsa-miR-193b-3p
- hsa-miR-1-3p
- hsa-miR-215-5p
- hsa-miR-192-5p
- hsa-miR-92b-3p
- hsa-miR-221-3p
